Organism: Homo sapiens
Source: miEAA, miRWalk GO mature

microRNAs (22):
hsa-let-7a-5p, hsa-miR-1229-3p, hsa-miR-124-3p, hsa-miR-128-3p, hsa-miR-148b-3p, hsa-miR-155-5p, hsa-miR-15a-5p, hsa-miR-16-5p, hsa-miR-192-5p, hsa-miR-20a-5p, hsa-miR-215-5p, hsa-miR-25-3p, hsa-miR-26b-5p, hsa-miR-30b-5p, hsa-miR-331-3p, hsa-miR-3615, hsa-miR-744-5p, hsa-miR-769-3p, hsa-miR-9-5p, hsa-miR-92b-3p, hsa-miR-96-5p, hsa-miR-98-5p

microRNA set: GO0015095 magnesium ion transmembrane transporter activity
